Streptococcus phage B30: curated Gene Ontology annotations
Source: UniProt-GOA
Evidence codes: IDA direct assay

lysozyme activity (molecular function, GO:0003796)
- Q8HA43 (D-alanyl-L-alanine endopeptidase): enables, IDA PMID:17021237

peptidoglycan endopeptidase activity (molecular function, GO:0061785)
- Q8HA43: enables, IDA PMID:15256551; enables, IDA PMID:17021237
